Crohn's disease
Danio rerio, Alliance of Genome Resources disease annotations

An intestinal disease that involves inflammation located in intestine.

Identifier: DOID:8778
Synonyms: Crohn's disease of colon; Crohn's disease of large bowel; Crohn's enteritis; Crohn disease; Crohns disease; granulomatous colitis
Parent terms: is a inflammatory bowel disease
Child terms with annotated genes: ileitis (7)
Evidence codes: IEA electronic annotation

Associated genes (123):
- abcb4 (ATP binding cassette subfamily B member 4): implicated via orthology, IEA based on ABCB1 (Hsa)
- adipoqa (adiponectin, C1Q and collagen domain containing, a): marker via orthology, IEA based on ADIPOQ (Hsa)
- adipoqb (adiponectin, C1Q and collagen domain containing, b): marker via orthology, IEA based on ADIPOQ (Hsa)
- alox12 (arachidonate 12-lipoxygenase): marker via orthology, IEA based on ALOX12 (Hsa)
- alpi.1 (alkaline phosphatase, intestinal, tandem duplicate 1): marker via orthology, IEA based on ALPI (Hsa)
- alpi.2 (alkaline phosphatase, intestinal, tandem duplicate 2): marker via orthology, IEA based on ALPI (Hsa)
- apcs (amyloid P component, serum): marker via orthology, IEA based on CRP (Hsa)
- apln (apelin): marker via orthology, IEA based on APLN (Hsa)
- apoa4a (apolipoprotein A4 a): marker via orthology, IEA based on APOA4 (Hsa)
- apoa4b.1 (apolipoprotein A4 b, tandem duplicate 1): marker via orthology, IEA based on APOA4 (Hsa)
- apoa4b.2 (apolipoprotein A4 b, tandem duplicate 2): marker via orthology, IEA based on APOA4 (Hsa)
- apoa4b.3 (apolipoprotein A4 b, tandem duplicate 3): marker via orthology, IEA based on APOA4 (Hsa)
- aqp7 (aquaporin 7): marker via orthology, IEA based on AQP7 (Hsa)
- bglap (bone gamma-carboxyglutamate protein): marker via orthology, IEA based on BGLAP (Hsa)
- bglapl (bone gamma-carboxyglutamate (gla) protein, like): marker via orthology, IEA based on BGLAP (Hsa)
- cd40 (CD40 molecule, TNF receptor superfamily member 5): marker via orthology, IEA based on CD40 (Hsa) | implicated via orthology, IEA based on CD40 (Hsa)
- chrna7a (cholinergic receptor nicotinic alpha 7 subunit): marker via orthology, IEA based on CHRNA7 (Hsa)
- cldn1 (claudin 1): implicated via orthology, IEA based on CLDN1 (Hsa)
- col6a3 (collagen, type VI, alpha 3): marker via orthology, IEA based on COL6A3 (Hsa)
- crp3 (C-reactive protein 3): marker via orthology, IEA based on CRP (Hsa)
- crp4 (C-reactive protein 4): marker via orthology, IEA based on CRP (Hsa)
- crp5 (c-reactive protein, pentraxin-related 5): marker via orthology, IEA based on CRP (Hsa)
- crp6 (C-reactive protein 6): marker via orthology, IEA based on CRP (Hsa)
- crp7 (C-reactive protein 7): marker via orthology, IEA based on CRP (Hsa)
- cyp3a65 (cytochrome P450, family 3, subfamily A, polypeptide 65): marker via orthology, IEA based on CYP3A5 (Hsa)
- cyp3c1 (cytochrome P450, family 3, subfamily c, polypeptide 1): marker via orthology, IEA based on CYP3A5 (Hsa)
- cyp3c3 (cytochrome P450, family 3, subfamily c, polypeptide 3): marker via orthology, IEA based on CYP3A5 (Hsa)
- cyp3c4 (cytochrome P450, family 3, subfamily C, polypeptide 4): marker via orthology, IEA based on CYP3A5 (Hsa)
- dre-mir-21-1 (microRNA 21-1): marker via orthology, IEA based on MIR21 (Hsa)
- dre-mir-21-2 (microRNA 21-2): marker via orthology, IEA based on MIR21 (Hsa)
- duox (dual oxidase): marker via orthology, IEA based on DUOX2 (Hsa)
- efs (embryonal Fyn-associated substrate): implicated via orthology, IEA based on Efs (Mmu)
- esr2a (estrogen receptor 2a): marker via orthology, IEA based on ESR2 (Hsa)
- esr2b (estrogen receptor 2b): marker via orthology, IEA based on ESR2 (Hsa)
- f13a1a.1 (coagulation factor XIII A chain a, tandem duplicate 1): marker via orthology, IEA based on F13A1 (Hsa)
- f13a1b (coagulation factor XIII A chain b): marker via orthology, IEA based on F13A1 (Hsa)
- f2 (coagulation factor II, thrombin): marker via orthology, IEA based on F2 (Hsa)
- fga (fibrinogen alpha chain): marker via orthology, IEA based on FGA (Hsa)
- fgf7 (fibroblast growth factor 7): marker via orthology, IEA based on FGF7 (Hsa)
- gc (GC vitamin D binding protein): implicated via orthology, IEA based on GC (Hsa)
- gpx1a (glutathione peroxidase 1a): marker via orthology, IEA based on GPX1 (Hsa)
- gpx1b (glutathione peroxidase 1b): marker via orthology, IEA based on GPX1 (Hsa)
- gstm.1 (glutathione S-transferase mu, tandem duplicate 1): implicated via orthology, IEA based on GSTM1 (Hsa)
- gstm.2 (glutathione S-transferase mu tandem duplicate 2): implicated via orthology, IEA based on GSTM1 (Hsa)
- gstt1a (glutathione S-transferase theta 1a): implicated via orthology, IEA based on GSTT1 (Hsa)
- gstt1b (glutathione S-transferase theta 1b): implicated via orthology, IEA based on GSTT1 (Hsa)
- hbl1 (hexose-binding lectin 1): implicated via orthology, IEA based on MBL2 (Hsa)
- hbl2 (hexose-binding lectin 2): implicated via orthology, IEA based on MBL2 (Hsa)
- hbl4 (hexose-binding lectin 4): implicated via orthology, IEA based on MBL2 (Hsa)
- icam3 (intercellular adhesion molecule 3): implicated via orthology, IEA based on ICAM1 (Hsa)
- ifng1 (interferon gamma 1): marker via orthology, IEA based on IFNG (Hsa)
- ifng1r (interferon gamma related): marker via orthology, IEA based on IFNG (Hsa)
- il10 (interleukin 10): implicated via orthology, IEA based on IL10 (Hsa)
- il21r.1 (interleukin 21 receptor, tandem duplicate 1): implicated via orthology, IEA based on IL21R (Hsa)
- il21r.2 (interleukin 21 receptor, tandem duplicate 2): implicated via orthology, IEA based on IL21R (Hsa)
- il23r (interleukin 23 receptor): implicated via orthology, IEA based on IL23R (Hsa)
- il6 (interleukin 6 (interferon, beta 2)): implicated via orthology, IEA based on IL6 (Hsa)
- jak2a (Janus kinase 2a): implicated via orthology, IEA based on JAK2 (Hsa)
- jak2b (Janus kinase 2b): implicated via orthology, IEA based on JAK2 (Hsa)
- kdr (kinase insert domain receptor (a type III receptor tyrosine kinase)): marker via orthology, IEA based on KDR (Hsa)
- lrrk2 (leucine-rich repeat kinase 2): implicated via orthology, IEA based on LRRK2 (Hsa)
- mbl2 (mannose binding lectin 2): implicated via orthology, IEA based on MBL2 (Hsa)
- mhc1uba (major histocompatibility complex class I UBA): implicated via orthology, IEA based on HFE (Hsa)
- mhc1uma (major histocompatibility complex class I UMA): implicated via orthology, IEA based on HFE (Hsa)
- mhc1zba (major histocompatibility complex class I ZBA): implicated via orthology, IEA based on HFE (Hsa)
- mhc1zca (major histocompatibility complex class I ZCA): implicated via orthology, IEA based on HFE (Hsa)
- mhc1zda (major histocompatibility complex class I ZDA): implicated via orthology, IEA based on HFE (Hsa)
- mhc1zea (major histocompatibility complex class I ZEA): implicated via orthology, IEA based on HFE (Hsa)
- mhc1zfa (major histocompatibility complex class I ZFA): implicated via orthology, IEA based on HFE (Hsa)
- mhc1zja (major histocompatibility complex class I ZJA): implicated via orthology, IEA based on HFE (Hsa)
- mhc2d8.45b1 (major histocompatibility complex class II d8.45b1): implicated via orthology, IEA based on HLA-DQB1 (Hsa)
- mhc2dab (major histocompatibility complex class II DAB gene): implicated via orthology, IEA based on HLA-DQB1 (Hsa)
- mhc2dbb (major histocompatibility complex class II DBB gene): implicated via orthology, IEA based on HLA-DQB1 (Hsa)
- mhc2dcb (major histocompatibility complex class II DCB gene): implicated via orthology, IEA based on HLA-DQB1 (Hsa)
- mhc2dga (major histocompatibility complex class II DGA gene): implicated via orthology, IEA based on HLA-DPA1 (Hsa)
- mhc2dgb (major histocompatibility complex class II DGB gene): implicated via orthology, IEA based on HLA-DQB1 (Hsa)
- mki67 (marker of proliferation Ki-67): implicated via orthology, IEA based on MKI67 (Hsa)
- nod2 (nucleotide-binding oligomerization domain containing 2): implicated via orthology, IEA based on NOD2 (Hsa)
- oclna (occludin a): implicated via orthology, IEA based on OCLN (Hsa)
- oclnb (occludin b): implicated via orthology, IEA based on OCLN (Hsa)
- pbrm1 (polybromo 1): marker via orthology, IEA based on PBRM1 (Hsa)
- pbrm1l (polybromo 1, like): marker via orthology, IEA based on PBRM1 (Hsa)
- pgfa (placental growth factor a): marker via orthology, IEA based on PGF (Hsa)
- pgfb (placental growth factor b): marker via orthology, IEA based on PGF (Hsa)
- pikfyve (phosphoinositide kinase, FYVE finger containing): implicated via orthology, IEA based on Pikfyve (Mmu)
- pon1 (paraoxonase 1): marker via orthology, IEA based on PON1 (Hsa), PON3 (Hsa)
- pon2 (paraoxonase 2): marker via orthology, IEA based on PON3 (Hsa)
- pon3.1 (paraoxonase 3, tandem duplicate 1): marker via orthology, IEA based on PON3 (Hsa)
- prf1.1 (perforin 1.1): implicated via orthology, IEA based on PRF1 (Hsa)
- prf1.2 (perforin 1.2): implicated via orthology, IEA based on PRF1 (Hsa)
- prf1.3 (perforin 1.3): implicated via orthology, IEA based on PRF1 (Hsa)
- prf1.5 (perforin 1.5): implicated via orthology, IEA based on PRF1 (Hsa)
- prf1.6 (perforin 1.6): implicated via orthology, IEA based on PRF1 (Hsa)
- prf1.7 (perforin 1.7): implicated via orthology, IEA based on PRF1 (Hsa)
- prf1.9 (perforin 1.9): implicated via orthology, IEA based on PRF1 (Hsa)
- ptgs2a (prostaglandin-endoperoxide synthase 2a): marker via orthology, IEA based on Ptgs2 (Rno)
- ptgs2b (prostaglandin-endoperoxide synthase 2b): marker via orthology, IEA based on Ptgs2 (Rno)
- ptpn22 (protein tyrosine phosphatase non-receptor type 22): implicated via orthology, IEA based on PTPN22 (Hsa)
- sele (selectin E): implicated via orthology, IEA based on SELL (Hsa)
- si:busm1-194e12.8 (si:busm1-194e12.8): implicated via orthology, IEA based on HLA-DPA1 (Hsa)
- slc11a2 (solute carrier family 11 member 2): implicated via orthology, IEA based on SLC11A1 (Hsa)
- slc22a21 (solute carrier family 22 member 21): implicated via orthology, IEA based on SLC22A5 (Hsa)
- slc22a5 (solute carrier family 22 member 5): implicated via orthology, IEA based on SLC22A5 (Hsa)
- stat3 (signal transducer and activator of transcription 3 (acute-phase response factor)): implicated via orthology, IEA based on STAT3 (Hsa)
- thbd (thrombomodulin): marker via orthology, IEA based on THBD (Hsa)
- tnfa (tumor necrosis factor a (TNF superfamily, member 2)): implicated via orthology, IEA based on TNF (Hsa) | marker via orthology, IEA based on Tnf (Rno)
- tnfb (tumor necrosis factor b (TNF superfamily, member 2)): implicated via orthology, IEA based on TNF (Hsa)
- tnfrsf1a (tumor necrosis factor receptor superfamily, member 1a): marker via orthology, IEA based on Tnfrsf1a (Rno)
- tnfrsf1b (tumor necrosis factor receptor superfamily, member 1B): marker via orthology, IEA based on Tnfrsf1b (Rno)
- ugt1a4 (UDP glucuronosyltransferase 1 family, polypeptide A4): implicated via orthology, IEA based on UGT1A1 (Hsa)
- ugt1a5 (UDP glucuronosyltransferase 1 family, polypeptide A5): implicated via orthology, IEA based on UGT1A1 (Hsa)
- ugt1a7 (UDP glucuronosyltransferase 1 family, polypeptide A7): implicated via orthology, IEA based on UGT1A1 (Hsa)
- ugt1b1 (UDP glucuronosyltransferase 1 family, polypeptide B1): implicated via orthology, IEA based on UGT1A1 (Hsa)
- ugt1b2 (UDP glucuronosyltransferase 1 family, polypeptide B2): implicated via orthology, IEA based on UGT1A1 (Hsa)
- ugt1b3 (UDP glucuronosyltransferase 1 family, polypeptide B3): implicated via orthology, IEA based on UGT1A1 (Hsa)
- ugt1b4 (UDP glucuronosyltransferase 1 family, polypeptide B4): implicated via orthology, IEA based on UGT1A1 (Hsa)
- ugt1b5 (UDP glucuronosyltransferase 1 family, polypeptide B5): implicated via orthology, IEA based on UGT1A1 (Hsa)
- ugt1b7 (UDP glucuronosyltransferase 1 family, polypeptide B7): implicated via orthology, IEA based on UGT1A1 (Hsa)
- vegfaa (vascular endothelial growth factor Aa): marker via orthology, IEA based on VEGFA (Hsa)
- vegfab (vascular endothelial growth factor Ab): marker via orthology, IEA based on VEGFA (Hsa)
- vipr1a (vasoactive intestinal peptide receptor 1a): marker via orthology, IEA based on VIPR1 (Hsa)
- vipr1b (vasoactive intestinal peptide receptor 1b): marker via orthology, IEA based on VIPR1 (Hsa)
- zgc:123107 (zgc:123107): implicated via orthology, IEA based on HLA-DPA1 (Hsa)

Further genes annotated to more specific terms (7):
il17a/f1, il17a/f3, tlr4ba, serpina1l, il17a/f2, serpina1, zgc:113828
